Compounds and their targets, Probes & Drugs
Organism: Homo sapiens

EPI-X4: CXCR4 (cellular pActivity 5.58)
Cyclo(-D-Tyr-D-Arg-L-Arg-L-Nal-L-Pic-): CXCR4 (cellular pActivity 6.19)
Cyclo(-D-Tyr-D-Arg-L-Arg-L-MeNal-Gly-): CXCR4 (cellular pActivity 6.25)
PD184683: CXCR4 (cellular pActivity 6.46)
Cyclo(-D-Tyr-D-Arg-L-Arg-L-Nal-Sar-): CXCR4 (cellular pActivity 6.59)
Cyclo(-D-Tyr-L-Arg-L-Arg-L-MeNal-Gly-): CXCR4 (cellular pActivity 6.6)
Cyclo(-D-Tyr-D-Ala-L-Arg-L-Nal-Gly-): CXCR4 (cellular pActivity 6.64)
PD070225: CXCR4 (cellular pActivity 6.72)
Cyclo(-D-Tyr-L-Arg-L-Arg-L-Nal-L-Ala-): CXCR4 (cellular pActivity 6.77)
Cyclo(-D-Tyr-L-Arg-L-Arg-L-Ala-Sar-): CXCR4 (cellular pActivity 6.78)
Cyclo(-D-MeTyr-D-Arg-L-Arg-L-Nal-Gly-): CXCR4 (cellular pActivity 6.8)
Cyclo(-D-Ala-D-Arg-L-Arg-L-Nal-Gly-): CXCR4 (cellular pActivity 6.89)
Cyclo(-D-MeTyr-L-Arg-L-Arg-L-Nal-Gly-): CXCR4 (cellular pActivity 6.89)
Cyclo(-D-Tyr-L-Arg-L-MeArg-L-Nal-Gly-): CXCR4 (cellular pActivity 7.0)
Cyclo(-D-Tyr-D-Arg-L-Arg-L-Nal-L-Ala-): CXCR4 (cellular pActivity 7.04)
Cyclo(-D-Tyr-L-Ala-L-Arg-L-Nal-Gly-): CXCR4 (cellular pActivity 7.2)
Peptide R analogue 10: CXCR4 (cellular pActivity 7.24)
PD184700: CXCR4 (cellular pActivity 7.33)
EMU-116: CXCR4 (cellular pActivity 7.53)
Cyclo(-D-Tyr-L-MeArg-L-Arg-L-Nal-Gly-): CXCR4 (cellular pActivity 7.64)
Cyclo(-D-Tyr-D-Arg-L-MeArg-L-Nal-Gly-): CXCR4 (cellular pActivity 7.68)
Cyclo(-D-Tyr-D-Arg-L-Arg-L-Nal-D-Ala-): CXCR4 (cellular pActivity 7.96)
Cyclo(-D-Tyr-L-Arg-L-Arg-L-Nal-D-Ala-): CXCR4 (cellular pActivity 7.96)
Cyclo(-D-Tyr-D-Arg-L-Arg-L-Nal-Gly-): CXCR4 (cellular pActivity 8.1)
CXCR4 antagonist 10: CXCR4 (cellular pActivity 8.26)
Cyclo(-D-Tyr-L-Arg-L-Arg-L-Nal-Gly-): CXCR4 (cellular pActivity 8.4)
Cyclo(-D-Tyr-D-MeArg-L-Arg-L-Nal-Gly-): CXCR4 (cellular pActivity 8.52)
PD163381: CXCR4 (cellular pActivity 9.1)
WZ811: CXCR4 (cellular pActivity 9.13)
TN-14003: CXCR4 (cellular pActivity 9.22)
CXCR4 antagonist 8: CXCR4 (cellular pActivity 9.62)
Burixafor: CXCR4 (inhibitor)
T140: CXCR4 (inverse agonist; biochemical pActivity 8.2; cellular pActivity 8.48)
CTCE-9908: CXCR4 (modulator, antagonist; drug target)
ALX40-4C: CXCR4 (partial agonist; biochemical pActivity 6.1); APLNR (antagonist; biochemical pActivity 5.5)
MSX-122: CXCR4 (partial antagonist, antagonist; drug target)
PD241431: CXCR5 (cellular pActivity 7.48)
YU241279: CXCR5 (cellular pActivity 7.85)
ML339 Analog: CXCR6 (cellular pActivity 4.39)
ML339: CXCR6 (cellular pActivity 6.35)
